Disease: developmental and epileptic encephalopathy 87
Species: Danio rerio
Database: Alliance of Genome Resources disease annotations
Description: A developmental and epileptic encephalopathy characterized by global developmental delay, severely impaired motor and cognitive development, hypotonia, and onset of frequent refractory seizures or infantile spasms between 6 and 15 months of age that has material basis in heterozygous mutation in the CDK19 gene on chromosome 6q21.
Identifier: DOID:0112221
Synonyms: DEE87; early infantile epileptic encephalopathy 87; EIEE87
Parent terms: is a early infantile epileptic encephalopathy; is a autosomal dominant disease; is a developmental and epileptic encephalopathy
Evidence codes: IEA electronic annotation

Associated genes (2):
- cdk8 (cyclin dependent kinase 8): implicated via orthology, IEA based on Cdk8 (Dme)
- cdk19 (cyclin dependent kinase 19): implicated via orthology, IEA based on CDK19 (Hsa), Cdk8 (Dme)
